microRNA set: NONHSAG025830
Species: Homo sapiens
Database: miEAA, NPInter mature

microRNAs (3):
- hsa-miR-655-3p
- hsa-miR-374c-5p
- hsa-miR-6835-3p
